Organism: Rattus norvegicus
Source: Gene Ontology annotations
Aspect: molecular function
Evidence codes: IBA biological aspect of ancestor; IEA electronic annotation; ISO sequence orthology; ISS sequence or structural similarity

Genes annotated directly (4):
- Egr2 (early growth response 2): enables, ISO
- Pias2 (protein inhibitor of activated STAT, 2): enables, IBA; ISO
- Ranbp2 (RAN binding protein 2): enables, IEA; ISO
- Trim28 (tripartite motif-containing 28): enables, ISS; IEA; ISO

Genes annotated directly: enables, IBA (5):
- Mul1
- Nsmce2
- Pias3 (protein inhibitor of activated STAT, 3)
- Zmiz1 (zinc finger, MIZ-type containing 1)
- Zmiz2 (zinc finger, MIZ-type containing 2)

Genes annotated directly: enables, IBA; IEA; ISO (4):
- Cbx4 (chromobox 4)
- Pias1 (protein inhibitor of activated STAT, 1)
- Pias4 (protein inhibitor of activated STAT, 4)
- Zfp451 (zinc finger protein 451)

GO term: SUMO ligase activity
Catalysis of the transfer of SUMO to a substrate protein via the reaction X-SUMO + S = X + S-SUMO, where X is either an E2 or E3 enzyme, the X-SUMO linkage is a thioester bond, and the S-SUMO linkage is an isopeptide bond between the C-terminal amino acid of SUMO and the epsilon-amino group of lysine residues in the substrate.
Identifier: GO:0061665
Parent terms: is a SUMO transferase activity; is a ubiquitin-like protein ligase activity
